Organism: Danio rerio
Source: FishEnrichr library GO Biological Process 2018
Set type: genes annotated to a Gene Ontology biological process

Genes (53):
ajuba, bhlhe40, brca2, carm1l, eif1axb, eif3ha, eomesa, gfi1ab, ifih1, limd1a, mafba, mafk, mavs, mtdha, mtdhb, nab2, nfe2l2a, nono, nr1i2, nr3c1, pfdn5, phf12a, phf12b, plag1, rigi,
rreb1a, rreb1b, sall1a, sall1b, sall2, sall4, sap30l, sbno2a, scrt1a, scrt1b, scrt2, si:ch211-241b2, si:ch73-109d9, si:dkeyp-121d2, smad2, smad3a, snai1a, snai1b, sox1a, sox1b, tcf7, tcf7l2, usp3, vdra, vezf1a,
zbtb41, znf1171, znf341

Set: nfil3
